ERICH5 (Homo sapiens): relations recorded in curated interaction databases

ERICH5 interacts with ATP6V0A2 (BioGRID) [PMID 33961781]; BTF3 (BioGRID) [PMID 33961781]; CD69 (IntAct/BioGRID) [PMID 28514442]; CERS2 (BioGRID) [PMID 33961781]; CFTR (IntAct) [PMID 35156780]; DDX39A (BioGRID) [PMID 32393512]; DUSP22 (IntAct/BioGRID) [PMID 28514442]; DUSP23 (IntAct/BioGRID) [PMID 28514442]; FADS3 (IntAct/BioGRID) [PMID 28514442, 33961781]; FMO5 (IntAct/BioGRID) [PMID 28514442]; FYTTD1 (IntAct/BioGRID) [PMID 26186194, 28514442]; GJB7 (IntAct/BioGRID) [PMID 28514442]; HOXB5 (IntAct/BioGRID) [PMID 26186194, 28514442]; IDO2 (IntAct/BioGRID) [PMID 28514442]; ISG20 (IntAct/BioGRID) [PMID 28514442]; KEAP1 (IntAct/BioGRID) [PMID 32296183]; KIFAP3 (IntAct/BioGRID) [PMID 28514442, 33961781]; KRAS (BioGRID) [PMID 34079125]; MARCKS (BioGRID) [PMID 34079125]; MED21 (IntAct/BioGRID) [PMID 28514442]; NMT2 (BioGRID) [PMID 33961781]; PACC1 (IntAct/BioGRID) [PMID 28514442]; PCDHGC3 (IntAct/BioGRID) [PMID 28514442]; PCGF3 (BioGRID) [PMID 33961781]; RPS27 (IntAct/BioGRID) [PMID 28514442].
ERICH5 interacts with RRBP1 (IntAct/BioGRID) [PMID 30021884]; SLC25A41 (IntAct/BioGRID) [PMID 26186194, 28514442]; STX7 (BioGRID) [PMID 34079125]; TIGD5 (IntAct/BioGRID) [PMID 28514442]; TMEM17 (IntAct/BioGRID) [PMID 26638075]; TMEM185A (IntAct/BioGRID) [PMID 26186194, 28514442]; VDAC3 (IntAct/BioGRID) [PMID 28514442]; ZDHHC23 (BioGRID) [PMID 33961781].